Feline calicivirus strain F9: curated Gene Ontology annotations
Source: UniProt-GOA
Evidence codes: ISS sequence or structural similarity

ribonucleoside triphosphate phosphatase activity (molecular function, GO:0017111)
- ORF1 (Genome polyprotein): enables, ISS

host cell endoplasmic reticulum membrane (cellular component, GO:0044167)
- ORF1: located in, ISS
